# MGA (MAX dimerization protein MGA)

Organism: Homo sapiens
Source: ChEA3 tissue library, other lower GI
Content: genes co-expressed with the factor in samples of this tissue

Co-expressed genes (300):
TET2, USP34, CPLANE1, ALMS1, RALGAPA1, ZBED6, ASH1L, TAS2R30, ARID2, MDN1, BLTP1, NF1, SMAD2, PCM1, DYNC2H1, AC092881.1, BPTF, ZNF451, RIF1, BIRC6, RP11-536C10.3, CLN5, MYO9A, TPR, HECTD1,
SCAF8, ZNF638, ERCC6L2, TAS2R64P, BRWD1, MBD5, ZC3H11D, PHF3, RTTN, ATF7IP, ZBTB37, UBR5, MYCBP2, CLASP2, PSMD10P1, SETX, ATM, PRDM5, UTRN, RP11-274J7.3, SETD2, RNF169, DST, SHPRH, DDHD1,
ZNF280D, ANKRD17, FER, TIGD1, STAG1, KIAA0825, JMJD1C, KMT2C, SPG11, NOPCHAP1, UNC80, SMG1P3, DICER1, RP11-631M21.7, FBXL4, LRP6, FGF13, ZNF460, MLH3, DDX18P1, TRIP12, TOGARAM1, GADL1, RP11-631M6.3, RNF138P1,
ZZZ3, SRD5A1, CCDC169, PIK3C3, TMEM14EP, TRAPPC3L, NSD1, MACF1, TASOR2, RP11-351O1.4, CYB5R4, MAPK6P3, THADA, SHOC1, VPS13B, RP11-749H20.3, TAS2R15P, AC000367.1, SMG1, N4BP2, PHF20L1, RP11-453N18.1, AL023806.1, DDX18P5, AQR,
HERC1, UBR1, RICTOR, PRR14L, RP11-539G18.1, LCLAT1, ATAD2B, RLIM, ZNF484, TRIP11, RP1-37M3.8, RP11-1264N5.1, ERCC6, KLHL11, ZNF407, TAS2R50, MED13, KMT2A, RP11-329J18.4, ZNF644, USP37, AC006994.1, BRD10, RP11-393I2.2, BAZ2B,
DOCK7, UBR3, RP11-484L7.2, ICE1, UGGT2, RP11-157K17.5, ADAM32, WDFY3, B4GALNT2, DMXL1, BMPR1A, MSH6, TET1, LRBA, FOCAD, ZNF594, FBXO15, NIPBL, TAS2R3, PDHA1P1, ARFGEF1, POFUT3, INVS, ZNF780A, PRKDC,
NCBP1, RP11-52I18.1, CYP46A1, MMS22L, AC124312.1, SMCHD1, ZNF292, TPH2, ZNF148, RAB11FIP1P1, MON2, USP24, TAS2R46, RP11-5N19.3, KYNU, AC008072.1, DOP1A, RPAP2, ZNF37A, SLC2A3P4, ARID1B, ZNF121, PPIP5K2, NUP205, CEP192,
MKLN1, HYDIN2, ZFYVE9, TECRL, TP53BP1, BLOC1S5-TXNDC5, RP11-797J4.1, ASCC3, RAPGEF6, XRCC5, ANAPC1, RAD51B, DELEC1, RP11-474L11.5, AC097721.1, RANBP2, ZMYM4, PRH2, MATR3, FTH1P25, HACE1, AC002400.1, EPG5, AP002962.1, FCRL5,
PDS5A, KIDINS220, ZSCAN30, TPP2, PGBD2, PUS7L, DYRK1A, KNTC1, SACK1A, MAB21L3, TAS2R43, ZNF480, AC073052.1, ZNF81, ATR, CLTC, AP004289.1, RP11-508N12.3, RP11-330C7.3, ANKRD50, ZMYM2, WDR7, CDK13, PTPN4, SPATA6L,
RP11-75A9.3, RP11-432B6.1, ITPR2, VPS8, INTU, SYNE1, TAS2R13, RP11-95I19.2, CHD1, WFDC11, COL10A1, ATP6V1G1P4, RLF, VPS13C, ZNF587B, ZNF254, RP11-231N9.1, ARHGEF12, NEGR1, RP11-556O9.4, MRTFB, AHCTF1, RP11-406H23.5, ZNF678, WAPL,
SBNO1, OSTCP8, RAD17P2, ZNF124, DENND4C, PHB1P2, MED13L, RP11-775J23.2, RO60, POU2F1, FBXO38, RP11-420A21.1, ARIH1, POLA1, HSPE1P11, XPO4, CFAP69, CAND1, ARHGAP28, INTS6, DNAH14, ZNF207, SP3, PHIP, RP11-177N22.2,
RAB3GAP2, XRCC2, NPAT, NUP155, PIAS2, MARK2P8, RC3H1, RP11-277I20.2, ZNF91, MTAP, ARHGAP5, PHF14, DUTP7, PHC3, ALPK1, TTL, CRYBG3, LHFPL5, IQCF3, GDAP2, DENND4A, AKR1B15, TRPS1, RP11-21M7.2, SNX13
